Organism: Schizosaccharomyces pombe
Source: Gene Ontology annotations
Aspect: cellular component
Evidence codes: IBA biological aspect of ancestor

Genes annotated directly: part of, IBA (5):
dep1 pst1 pst2 pst3 sds3

Further genes annotated to more specific terms (11):
- cti6 (Rpd3L histone deacetylase complex PHD finger subunit Cti6)
- rxt3 (Clr6 and Rpd3L histone deacetylase complex LCCL domain subunit Rxt3)
- rxt2 (Clr6 and Rpd3L histone deacetylase complex subunit Rxt2)
- laf2 (Clr6-associated factor 2 Laf2)
- laf1 (clr6 L-associated factor 1 Laf1)
- alp13 (Clr6 histone deacetylase complex, chromodomain subunit Alp13/Eaf3)
- prw1 (histone chaperone, Clr6 and Rpd3L complex subunit Prw1)
- clr6 (class 1 histone deacetylase Clr6)
- png2 (chromatin modification family protein Png2)
- cph2 (Clr6 histone deacetylase-associated PHD protein-2 Cph2)
- cph1 (Clr6 histone deacetylase-associated PHD protein-1 Cph1)

GO term: Sin3-type complex
Any of a number of evolutionarily conserved histone deacetylase complexes (HDACs) containing a core consisting of a paired amphipathic helix motif protein (e.g. Sin3p in S. cerevisiae, Pst1 in S. pombe or Sin3A in mammals) at least one class I histone deacetylase (e.g. Rpd3p in S. cerevisiae, Clr6 in S. pombe, or HDAC1 and HDAC2 in mammals), and at least one WD40 repeat protein (e.g. Ume1p in S. cerevisiae, Prw1 in S. pombe, or RbAp46 and RbAp48 in mammals). These complexes also contain a variable number of other proteins that direct histone binding, DNA binding, or add other functionality to the complex.
Identifier: GO:0070822
Parent terms: is a histone deacetylase complex; part of nuclear chromosome; part of chromatin
Child terms with annotated genes: Rpd3S complex (6); Rpd3L complex (12)
